Organism: Homo sapiens
Source: MSigDB 2026.2.Hs, GO biological process

Members (7):
- CBLN1 (cerebellin 1 precursor)
- GRID2 (glutamate ionotropic receptor delta type subunit 2)
- KIF14 (kinesin family member 14)
- KNDC1 (kinase non-catalytic C-lobe domain containing 1)
- NRXN1 (neurexin 1)
- OPHN1 (oligophrenin 1)
- PROX1 (prospero homeobox 1)

Gene list: GOBP_CEREBELLAR_GRANULAR_LAYER_MORPHOGENESIS
cerebellar granular layer morphogenesis
Exact source: GO:0021683
